HP_METAMORPHOPSIA
Homo sapiens, MSigDB 2026.2.Hs, Human Phenotype Ontology

Metamorphopsia. A visual anomaly in which images appear distorted. A grid of straight lines appears wavy and parts of the grid may appear blank. [https://orcid.org/0000-0002-0736-9199]

Exact source: HP:0012508

Members (43):
CFAP410, RIMS1, RAX2, PRPH2, CACNA2D4, ATF6, CFAP418, CNGA3, EFEMP1, TLCD3B, PITPNM3, ADAM9, UNC119, RPGRIP1, CACNA1F, GUCA1A, ATP1A2, PROM1, CFI, OPN1MW, POC1B, CDHR1, BEST1, DRAM2, NMNAT1,
PRRT2, ENPP1, ABCA4, OPN1LW, CFH, RAB28, RPGR, TTLL5, MFSD8, SEMA4A, AIPL1, CACNA1A, GUCY2D, SCN1A, ABCC6, FSD1L, CRX, UBAP1L
